Organism: Bos taurus
Source: Gene Ontology annotations
Aspect: molecular function
Evidence codes: IEA electronic annotation

Genes annotated directly (1):
- RBKS: enables, IEA

GO term: ribokinase activity
Catalysis of the reaction: ATP + D-ribose = ADP + D-ribose 5-phosphate.
Identifier: GO:0004747
Parent terms: is a phosphotransferase activity, alcohol group as acceptor; is a carbohydrate kinase activity
